Organism: Xenopus laevis
Source: Gene Ontology annotations
Aspect: biological process
Evidence codes: ISS sequence or structural similarity

Genes annotated directly: acts upstream of or within, ISS (5):
- phactr1.S (phosphatase and actin regulator 1 S homeolog)
- cul3.L (cullin 3 L homeolog)
- fam171a1.L (family with sequence similarity 171 member A1 L homeolog)
- cul3.S (cullin 3 S homeolog)
- tnfaip1.L (TNF alpha induced protein 1 L homeolog)

GO term: stress fiber assembly
The aggregation, arrangement and bonding together of a set of components to form a stress fiber. A stress fiber is a contractile actin filament bundle that consists of short actin filaments with alternating polarity.
Identifier: GO:0043149
Parent terms: is a contractile actin filament bundle assembly; is a actomyosin structure organization
